Compound: PD081813
Species: Homo sapiens
Database: Probes & Drugs

Targets (4):
- CDK2 (cyclin dependent kinase 2): biochemical pActivity 6.64
- IGF1R (insulin like growth factor 1 receptor): biochemical pActivity 6.16
- MET (MET proto-oncogene, receptor tyrosine kinase): biochemical pActivity 6.77
- NTRK1 (neurotrophic receptor tyrosine kinase 1): biochemical pActivity 9.0
